Organism: Caenorhabditis elegans
Source: Alliance of Genome Resources disease annotations
Evidence codes: IEA electronic annotation

Associated genes (4):
- cwn-2 (Protein Wnt-2): marker via orthology, IEA based on WNT2B (Hsa)
- egl-17 (uncharacterized protein): marker via orthology, IEA based on FGF8 (Hsa)
- hmp-2 (Armadillo/beta-catenin-like repeat protein;Beta-catenin-like protein hmp-2): marker via orthology, IEA based on CTNNB1 (Hsa)
- sem-4 (Spalt-like protein sem-4): marker via orthology, IEA based on SALL4 (Hsa)

Disease: endodermal sinus tumor
A germ cell cancer that has material basis in cells that line the yolk sac of the embryo.
Identifier: DOID:1911
Synonyms: endodermal sinus tumors; endodermal sinus tumour; hepatoid yolk sac tumour; infantile embryonal carcinoma; yolk sac neoplasm; yolk sac tumor
Parent terms: is a mixed cell type cancer; is a germ cell cancer; is a germ cell and embryonal cancer; is a Mesonephroma
